GO term: AMP transmembrane transporter activity
Species: Drosophila melanogaster
Database: Gene Ontology annotations
Description: Enables the transfer of AMP, adenosine monophosphate, from one side of a membrane to the other.
Identifier: GO:0080122
Synonyms: adenosine monophosphate transmembrane transporter activity
Parent terms: is a adenine nucleotide transmembrane transporter activity; is a purine ribonucleotide transmembrane transporter activity
Aspect: molecular function
Evidence codes: IBA biological aspect of ancestor

Genes annotated directly (1):
- PMP34 (Peroxisomal Membrane Protein 34): enables, IBA
